Organism: Homo sapiens
Source: ChEA3 tissue library, cervix
Content: genes co-expressed with the factor in samples of this tissue

Co-expressed genes (300):
VPS13B ALMS1 SPG11 ASH1L INTU ZNF37BP DDHD1 ARID2 CCDC144BP RPAP2 CHD9 NCOR1 NOPCHAP1 FRK OPHN1 POTEI CFAP69 LDHAL6CP TMEM182 ORC4 NF1 CDC42BPA NSD1 SHPRH PCDHA4
FAM228B RALGAPA1 VPS26BP1 AGO3 SCAF11 NCBP3 ATP10B BLOC1S6 SFT2D2 KDM5A ANKHD1 B4GALNT2 RP11-453N18.1 CYB5R5 SHC4 FGF13 RP11-124L9.2 TAS2R30 SULT1B1 FAM241A MIPOL1 MACF1 UTRN PLEKHA5 GPR135
TMEM45A POTEC KPNA5 RUFY2 CPLANE1 TNPO1P1 ZNF471 SMAD2 CLASP2 TRAPPC3L GADL1 SYNRG MGA KMT2C ODF2L REV3L TRPM7 CDKL5 ZSCAN30 FTO RP11-162A12.3 USP34 TNRC6B SYNE2 TAS2R18P
SCAI HELLS UNC80 CEP192 SMG1 ERCC6L2 PLEKHA1 CEP95 PRKDC CHD6 HERC1 BDP1 HERC2 CLIP1 ARID1B EZH1 ESYT3 CEP350 CLN5 MORC4 EPS15P1 RP11-532F6.2 TTF2 ITPR2 TIGD1
ZNF445 MON2 RP11-211A18.2 RP11-420K10.1 VPS13C HERC2P9 DDX18P1 RP11-5N19.3 SLC6A20 HIF1AN AKAP9 HNRNPMP1 LRRC37A2 CYSLTR1 CLDN20 WDPCP S100PBP TPST2P1 TBC1D8B MAB21L3 ASTN2 FBXL20 AC016549.1 RP11-75A9.3 HERC2P3
UBR4 POU5F1P5 GAPDHP39 RIF1 RP11-603K19.1 RP11-1264N5.1 TUT4 RPL7L1P2 RP11-475E11.2 RANBP17 THADA OTULIN ATM VPS13D RP11-956A19.1 NXNL2 DDX18P5 PPIP5K2 ZNF780A RPL7P14 DEPDC5 CCDC169 MDN1 NEB TRIO
NFX1 AC011330.5 SFXN2 MEGF11 CCDC122 AKR1B15 CEP295 ZNF224 SREK1 ZNF431 ANKRD36 C2CD3 RP11-124L9.1 ZZEF1 CCDC144A HMGB3P14 RP11-820K3.4 RNF113B EPPIN TYRO3P KMT2A HECTD4 RALGAPA2 EFHC1 KANSL1
POLA1 SETD2 ACSM2A CTC-463N11.1 RNF213 CDC42P1 SMG1P1 ECHDC2 RP1-37M3.8 RBM28 AC008072.1 DELEC1 SLC25A16 SMG1P3 SPIN2A ANKRD36C BIRC6 TMEM44 ANKRD18A PEAK1 ACACA RP11-173G21.1 TCTN1 GIGYF2 RP11-39E3.4
PCNX1 POLQ L3MBTL1 DZIP1L RP11-177N22.2 RBM22P4 LINC02210 WDFY3 AL023806.1 B3GAT1 RP11-98J23.1 MTRFR TIMM9P1 FSIP2 PIK3C2A HSPD1P11 KCTD9P5 KIAA1328 RGPD8 TP53BP1 RP11-792A8.1 DOCK5 DUTP2 PHLPP2 RAB5CP1
GDAP2 MBTD1 RP5-916O11.3 RP11-567O18.1 MPV17L SARM1 HUWE1 LARP4P PSMD10P1 SMG1P7 TTC28 SEC14L5 ANKRD36B UGGT2 TAS2R19 AP000347.2 EFCAB6 YAF2 RP11-203I2.2 ABI2 TAS2R31 ACADSB TAS2R4 SMG1P4 RYKP1
MYLK3 TOGARAM2 ERVW-1 RP11-322D14.1 OR11A1 SLC16A4 HSD17B2 AL354822.1 ZNF562 RPL31P58 AP000769.1 HLCS NUDT13 RP3-520B18.1 AC005042.2 GGNBP2 WDR27 RP11-1070B7.3 SMYD4 PRR14L FARP1 TANC1 KNOP1P2 MPDZ PHC3
UBR3 OR13K1P AP000563.2 N4BP2L2 MICAL3 APOL4 ERCC6 POU5F2 ZDBF2 RP11-484L7.2 SPICE1 RPL9P16 EDDM3CP CEP295NL OFD1P17 MTHFD1P1 ENO1P3 HMGB1P23 RAD51D AP3B2 AP004289.1 ZNF714 SSBP2 STK33 DENND5B

Transcription factor: BPTF (bromodomain PHD finger transcription factor)
